Disease: craniosynostosis 6
Species: Homo sapiens
Database: Alliance of Genome Resources disease annotations
Description: A craniosynostosis that has material basis in heterozygous mutation in the ZIC1 gene on chromosome 3q24.
Identifier: DOID:0061008
Synonyms: CRS6
Parent terms: is a autosomal dominant disease; is a craniosynostosis
Evidence codes: IAGP association of genotype and phenotype

Associated genes (1):
- ZIC1 (Zic family zinc finger 1): implicated, IAGP
